Compounds and their targets, DrugCentral
Organism: Haloarcula marismortui (strain ATCC 43049 / DSM 3752 / JCM 8966 / VKM B-1809)

clindamycin: 50S ribosomal protein L10 (rpl10; ribosomal protein)
doxycycline: 50S ribosomal protein L10 (rpl10; ribosomal protein)
lincomycin: 50S ribosomal protein L10 (rpl10; ribosomal protein)
roxithromycin: 50S ribosomal protein L10 (rpl10; ribosomal protein)
thiamphenicol: 50S ribosomal protein L10 (rpl10; ribosomal protein)
